chondrocyte development
Bos taurus, Gene Ontology annotations

The process whose specific outcome is the progression of a chondrocyte over time, from its commitment to its mature state. Chondrocyte development does not include the steps involved in committing a chondroblast to a chondrocyte fate.

Identifier: GO:0002063
Parent terms: is a cell development; part of chondrocyte differentiation
Child terms with annotated genes: chondrocyte hypertrophy (1); chondrocyte development involved in endochondral bone morphogenesis (1)
Aspect: biological process
Evidence codes: IEA electronic annotation; ISS sequence or structural similarity

Genes annotated directly (4):
- BMPR2 (bone morphogenetic protein receptor type 2): involved in, IEA
- RARG (retinoic acid receptor gamma): involved in, IEA
- SULF1 (sulfatase 1): involved in, ISS; IEA
- SULF2 (sulfatase 2): involved in, IEA
